Organism: Homo sapiens
Source: MSigDB 2026.2.Hs, GO biological process

Members (502):
TYROBP, ISL1, SCIMP, CALCA, HSPD1, SLC7A5, MAPK13, CARD11, IL12A, BTN3A1, ZP3, MAPK11, IL6R, CD14, HSPA1A, TLR8, LILRA2, SERPINE1, XCL1, FCGR2A, NR4A3, LILRB2, KIR2DL4, PNP, AGER,
ANXA1, INS, MIR149, TWIST1, CD81, CGAS, CD36, DDX21, RFTN1, TMIGD2, STAT3, CD34, RIPK2, RUNX1, TNFRSF14, SULF1, ZFPM1, MIR21, IRAK3, CASP1, C3, AGPAT2, G3BP1, TNFRSF8, HLA-F,
POLR3C, TLR1, APOA2, CD4, IL4R, MAPK14, PSMA2, ARHGEF2, ITK, BTK, RIGI, IL17RC, TNF, FGR, C1QTNF4, SLAMF1, TIGIT, SCRIB, CEBPG, HSPA1B, CEACAM20, CCL1, IFIH1, NMB, GATA3,
IL17RA, CARD8, IL17REL, CCDC88B, TSLP, IL17A, HMOX1, ZNF580, SMAD3, PSMB1, TRAF2, TRAF6, CRLF2, HMGB2, SECTM1, SERPINF2, DRD2, CD226, ZBTB7B, HIF1A, RNF135, MRGPRX2, NOD2, DHX35, IL17F,
MIR17, SYK, CYRIB, RAET1G, IL36A, LGALS9, IL6ST, MAPK9, SLAMF6, NLRP1, RSAD2, SETD2, PSEN1, GATA4, ADIPOQ, IL27, CD58, RBM47, ADCYAP1, XBP1, FCGR1A, IL26, ALOX15B, TMED10, IL12RB2,
FCER1G, GLMN, NOX5, FCGR2B, POLR3A, LEP, CYBB, UAP1, ORM1, PYDC1, IL17RE, OAS2, HTR2B, CSF2, FOXP1, POSTN, C5, NOS2, ZCCHC3, C3AR1, CLECL1, PLCG2, PRKCQ, TRIM28, PSMB2,
HTR2A, CAMP, NODAL, IL36R, TICAM1, RELA, FCGR1BP, HYAL2, GBP5, APPL1, NOX1, HMHB1, MIR145, IL17B, PRG3, JAK2, SERPINB7, MIR27B, AKAP12, NLRC4, P2RX7, HMGB1, LURAP1, NRDC, HLA-DPB1,
SEMA7A, IL15, TLR2, CD7, DUOX1, LACC1, CD2, CYBA, FRMD8, PSMB9, FFAR3, RAD21, TICAM2, CHI3L1, MIR182, PANX1, NLRP12, NFAM1, MIR206, DHX58, AGPAT1, ATF4, NR1H4, IL16, ADAM8,
RIPK1, FADD, DEFB131A, B2M, LRRK2, CLNK, SORL1, TRADD, RORA, OPA1, IL6, C1QTNF3, IL32, HLA-DPA1, IL9, PTPN22, PSMA3, CD276, ADAM10, LAPTM5, CD244, CLEC5A, CHUK, PDE4B, NLRP2,
DEFB124, IL12RB1, IL27RA, HPSE, DHX36, SPHK2, IL1B, LPL, EBI3, CD74, CD86, CLEC9A, PTGS2, SIGLEC16, SAA1, TRPV4, CLEC4E, IL4, MMP8, PAEP, GARIN5A, EREG, S100A13, BTN3A2, MDK,
ATP6AP2, SULF2, PLA2G1B, BSG, THBS1, SLC11A1, CCL3, ZC3HAV1, FCN1, CCR7, RAB2B, SIRT1, AGT, IFNL1, DDT, IRF5, OAS3, GDF2, MYD88, MYB, LAMTOR5, RAB1A, IRF1, IL23R, FERMT1,
STOML2, IL20RB, TIRAP, IL19, TNFSF4, CXCL17, ISG15, ROCK2, USP50, IRF4, POLR3F, RAB7B, IFI16, LY96, MIR132, ARFGEF2, TRIM6, MIR144, MIR324, TLR9, CD200, IL18RAP, NMU, PTPRJ, RGCC,
MALT1, MIR92A1, PIK3CD, ELANE, CD28, STMP1, RARA, IFNGR1, CD160, GSDMD, SPTBN1, PYCARD, APP, IKBKE, C5AR1, TRAF3IP3, AZU1, HHLA2, AIM2, GAPDH, SETD4, LTB, TBK1, CRTAM, ARFGAP2,
FFAR2, PANX2, IL17D, POLR3D, MIF, CD55, IL10RA, DDX3X, ADAM17, TOMM70, PSMB3, POLR3B, IL18R1, HSPB1, PBLD, CD6, CHIA, SPHK1, CADM1, HSP90AA1, TXK, HAVCR2, TANK, NOD1, MAP3K7,
MIR657, PSMA1, KLRF2, CLEC7A, PTPN11, HMSD, PF4, ARNT, GSK3B, PTGER4, PSMA6, HILPDA, F3, AKIRIN2, PRKD2, PSMB8, NMBR, TRAF3IP2, UCN, LILRB1, PANX3, IL1RAP, SCAMP5, IRAK1, DDX1,
BATF, EGR1, IL20RA, CASP8, PIBF1, CLEC6A, IL23A, IL12B, TBX21, CLEC12A, CCR2, LUM, BMPR1A, TREM2, HLA-A, DEFA5, KPNA2, PSMB10, BRCA1, IL13, PSMA4, PARK7, FCGR2C, IRF7, CEBPB,
OSM, PQBP1, ARRDC4, FZD5, IL2, KIT, CCBE1, HK1, CD46, SELENOK, DDIT3, HLA-G, TGFB1, MEFV, MMP12, PDE4D, BCL10, IRF3, PHB1, NAIP, LILRA5, EIF2AK2, PIK3CG, CD80, TLR7,
IFNG, TRIM65, FLT4, AIF1, IL21, ABCC8, POU2AF1, ORM2, GPR65, LBP, TRIM16, PLA2R1, NLRP9, DENND1B, POU2F2, AFAP1L2, DHX33, CSF1R, POLR3G, EPHB2, DHX9, EIF2AK3, IL1R1, TLR4, KAT2A,
PLCB1, CD40LG, MIR675, TLR3, SOD1, CLU, CD274, TRIM56, IL36B, PSMA7, IL7, INAVA, NLRP10, IGHD, IL17RB, IL18, RIOK3, STAT1, PTPRC, CREB1, TRAF3, IL10, XIAP, CCL19, IL36G,
CYP1B1, FCGR3A, PRKCZ, STING1, ARID5A, IL33R, TRIM15, CARD9, MAVS, IL1A, IL33, HLA-E, WNT5A, LY9, F2R, NLRP3, TLR6, USP22, F2RL1, PSMA5, ADRA2A, OAS1, AIRE, SPN, RTN4,
PSMB4, TLR5

Gene list: GOBP_POSITIVE_REGULATION_OF_CYTOKINE_PRODUCTION
positive regulation of cytokine production
Exact source: GO:0001819
